Chlorpheniramine
Homo sapiens, Harmonizome dataset CTD Gene-Chemical Interactions

Link: http://ctdbase.org/detail.go?type=chem&acc=D002744
Set type: chemical
Association: gene-chemical associations by manual literature curation
Measurement: association by literature curation

Genes (8):
BCHE, CXCL8, HRH1, KCNH2, MPO, MUC5AC, SLC22A1, SLC22A2
